# MYOG_myocyte_mm9_1 (part 2 of 3)

Organism: Mus musculus (genes given as human orthologs)
Source: Harmonizome dataset ENCODE Transcription Factor Binding Site Profiles
Set type: transcription factor binding site profile
Association: gene-transcription factor binding site profile associations by binding of transcription factor near transcription start site of gene in cell line
Measurement: transcription factor DNA-binding by ChIP-seq

Genes, continued:
GOT1, GOT2, GPAA1, GPAM, GPATCH11, GPATCH2L, GPATCH8, GPBP1, GPC1, GPCPD1, GPD1, GPD1L, GPD2, GPER1, GPHN, GPN3, GPR107, GPR132, GPR135, GPR137C, GPR146, GPR153, GPR155, GPR157, GPR176,
GPR180, GPR19, GPR20, GPR37, GPR37L1, GPR62, GPRC5B, GPRC5C, GPRIN3, GPS1, GPSM1, GPT, GPT2, GPX4, GPX7, GRAMD1A, GRAMD1B, GRAMD4, GRB2, GREB1L, GRHL1, GRHL3, GRHPR, GRIK2, GRIN1,
GRIN2D, GRINA, GRK4, GRSF1, GRTP1, GSAP, GSC2, GSDMD, GSE1, GSK3B, GSN, GSPT1, GSPT2, GSR, GSS, GSTCD, GSTM5, GSTO1, GSTP1, GSTZ1, GTF2A2, GTF2B, GTF2H1, GTF2H2, GTF2H3,
GTF2H5, GTF2I, GTF3C1, GTF3C3, GTF3C4, GTPBP10, GTPBP2, GTPBP4, GUCD1, GUF1, GUK1, GUSB, GXYLT1, GXYLT2, GYG1, GYS1, GZF1, H1-0, H1-10, H1-4, H1-8, H19, H2AX, H2AZ1, H2AZ2,
H2BC6, H3-3A, H3-3B, H4C14, H4C16, H6PD, HABP2, HABP4, HACD1, HACD2, HACD3, HACE1, HADHA, HADHB, HAGH, HAPLN4, HAPSTR1, HARBI1, HARS1, HARS2, HAS2, HASPIN, HAUS2, HAUS4, HAUS8,
HBEGF, HBP1, HCFC2, HCN3, HDAC10, HDAC11, HDAC2, HDDC2, HDDC3, HDGF, HDHD3, HDHD5, HDIP1, HDLBP, HEATR3, HEATR5A, HEATR5B, HEATR6, HECA, HECTD1, HECTD3, HECTD4, HECW2, HEG1, HELQ,
HERC2, HERC3, HERC4, HERPUD1, HERPUD2, HES1, HES6, HEXA, HEXD, HEXIM1, HEXIM2, HEY1, HEY2, HGFAC, HGH1, HGS, HGSNAT, HHAT, HHATL, HHIPL1, HIBADH, HIC2, HID1, HIF1A, HIGD1A,
HIGD1C, HILPDA, HINFP, HINT1, HINT2, HINT3, HIP1, HIPK1, HIPK2, HIPK3, HIRA, HIVEP2, HJURP, HJV, HK2, HKDC1, HLA-DMA, HLF, HM13, HMBOX1, HMG20A, HMGA1, HMGA2, HMGB1, HMGCR,
HMGCS2, HMGN1, HMGN2, HMGN3, HMGXB3, HMGXB4, HMMR, HMOX1, HNRNPA0, HNRNPA1, HNRNPA2B1, HNRNPA3, HNRNPAB, HNRNPD, HNRNPDL, HNRNPH1, HNRNPH3, HNRNPK, HNRNPL, HNRNPR, HNRNPU, HNRNPUL2, HOGA1, HOMER3, HOOK2,
HOXA1, HOXA11, HOXA11-AS, HOXA3, HOXA7, HOXA9, HOXC10, HOXC11, HOXC9, HP1BP3, HPCA, HPCAL1, HPDL, HPN, HPS1, HPS3, HPS4, HPS5, HPS6, HRC, HRCT1, HRH3, HRK, HS1BP3, HS2ST1,
HS3ST3A1, HS3ST3B1, HS6ST1, HSBP1, HSD11B2, HSD17B10, HSD17B12, HSD17B13, HSD17B14, HSD17B4, HSD17B8, HSD3B7, HSDL1, HSF1, HSF2, HSF4, HSP90AA1, HSP90AB1, HSP90B1, HSPA13, HSPA4, HSPA4L, HSPA5, HSPA8, HSPA9,
HSPB2, HSPB3, HSPB7, HSPB8, HSPBAP1, HSPD1, HSPE1, HSPG2, HSPH1, HTR1B, HTR2B, HTRA1, HTRA2, HTT, HUS1, HYCC1, HYCC2, HYLS1, HYOU1, IAH1, IARS1, IBA57, IBTK, ICAM4, ID1,
ID3, IDH2, IDH3A, IDI1, IDNK, IDO1, IER2, IER3, IER5L, IFFO1, IFI27L1, IFI30, IFITM10, IFITM3, IFNAR2, IFNGR1, IFRD1, IFRD2, IFT140, IFT20, IFT22, IFT38, IFT46, IFT52, IFT54,
IFT80, IGDCC4, IGF1R, IGF2BP2, IGF2BP3, IGFBP2, IGFBP4, IGFBP5, IGFBP6, IGFBP7, IGFN1, IGHMBP2, IGSF11, IGSF23, IGSF3, IKZF1, IKZF2, IKZF5, IL11RA, IL13RA1, IL17B, IL17C, IL17D, IL17RA, IL17RC,
IL21R, IL23A, IL3RA, IL4I1, IL4R, IL6, IL6R, IL6ST, ILK, ILKAP, IMMP2L, IMP3, IMP4, IMPA2, IMPACT, IMPDH1, INAVA, INF2, ING1, ING2, ING3, ING5, INHA, INKA2, INO80D,
INPP5E, INPP5F, INPP5K, INPPL1, INSIG1, INSL6, INSR, INTS1, INTS10, INTS12, INTS13, INTS14, INTS15, INTS7, INTS8, INTS9, INVS, IP6K2, IP6K3, IPMK, IPO13, IPO4, IPO5, IPO9, IPPK,
IQCB1, IQCC, IQCH, IQCK, IQGAP1, IQGAP3, IQSEC1, IQSEC2, IRAK1, IRAK1BP1, IRAK2, IRAK3, IRF1, IRF2, IRF2BP1, IRF2BP2, IRF2BPL, IRF3, IRGQ, IRS1, IRS2, IRX2, IRX3, IRX5, ISCA1,
ISCU, ISG20, ISG20L2, ISL1, ISLR2, ISOC1, IST1, ISY1, ITFG1, ITFG2, ITGA3, ITGA4, ITGA5, ITGA6, ITGB1, ITGB1BP1, ITGB3, ITGB4, ITGB5, ITGB6, ITGB7, ITGB8, ITM2B, ITPK1, ITPKC,
ITPR2, ITPR3, ITPRID2, ITPRIP, ITPRIPL2, ITSN1, ITSN2, IVNS1ABP, IZUMO1, JAG1, JAG2, JAGN1, JAK1, JAK2, JAM2, JARID2, JDP2, JMJD1C, JMJD4, JMJD6, JMJD8, JMY, JOSD1, JOSD2, JPH1,
JPH2, JPT1, JPT2, JPX, JRK, JSRP1, JTB, JUN, JUNB, JUND, JUP, KANK2, KANK3, KANSL1, KANSL1L, KANSL2, KANSL3, KAT14, KAT2B, KAT6A, KAT8, KATNAL1, KATNBL1, KATNIP, KBTBD11,
KBTBD12, KBTBD2, KBTBD3, KBTBD4, KBTBD7, KCNB1, KCNC1, KCNF1, KCNH2, KCNH3, KCNIP2, KCNJ12, KCNJ2, KCNJ4, KCNK13, KCNK4, KCNK5, KCNK6, KCNN4, KCNQ1OT1, KCNQ4, KCNT1, KCTD11, KCTD13, KCTD15,
KCTD17, KCTD18, KCTD20, KCTD21, KCTD5, KCTD6, KCTD7, KCTD9, KDELR2, KDELR3, KDM1A, KDM1B, KDM2A, KDM3A, KDM3B, KDM4B, KDM5A, KDM5B, KDM6A, KDM6B, KDM7A, KDSR, KHDRBS1, KHK, KIAA0232,
KIAA0319L, KIAA0408, KIAA0513, KIAA0586, KIAA0930, KIAA1328, KIAA1549, KIAA2013, KICS2, KIDINS220, KIF13A, KIF13B, KIF16B, KIF19, KIF1A, KIF1B, KIF21A, KIF21B, KIF26B, KIF3B, KIF3C, KIF5B, KIF9, KIFBP, KIFC1,
KIFC2, KIFC3, KIN, KISS1R, KITLG, KIZ, KLC1, KLC2, KLF1, KLF10, KLF11, KLF13, KLF16, KLF2, KLF3, KLF4, KLF5, KLF6, KLF7, KLF9, KLHDC1, KLHDC10, KLHDC2, KLHDC4, KLHDC8A,
KLHL10, KLHL11, KLHL15, KLHL17, KLHL18, KLHL2, KLHL20, KLHL21, KLHL22, KLHL24, KLHL25, KLHL26, KLHL27, KLHL30, KLHL31, KLHL34, KLHL36, KLHL40, KLHL41, KLHL42, KLHL7, KLHL8, KLHL9, KLK11, KLK15,
KMT2A, KMT2B, KMT2C, KMT2E, KMT5B, KNOP1, KPNA1, KPNA3, KPNA4, KPNB1, KRAS, KREMEN1, KREMEN2, KRIT1, KRT8, KRT80, KRTAP1-3, KRTAP1-4, KRTAP1-5, KRTAP10-7, KRTAP16-1, KRTAP4-1, KRTAP4-2, KRTAP4-7, KRTAP4-8,
KRTAP5-4, KRTAP9-3, KRTAP9-9, KRTCAP2, KSR1, KXD1, KY, KYAT3, L2HGDH, L3MBTL2, LACC1, LACTB, LACTB2, LAMA2, LAMA5, LAMB1, LAMB3, LAMC1, LAMP1, LAMP2, LAMTOR2, LAMTOR4, LANCL1, LANCL2, LAP3,
LAPTM4A, LAPTM4B, LARGE1, LARP1, LARP1B, LARP4B, LARS2, LATS1, LATS2, LAYN, LBH, LBR, LBX1, LCA5L, LCORL, LCTL, LDAF1, LDB3, LDHA, LDLR, LDLRAD3, LDLRAP1, LEF1, LEFTY1, LEMD2,
LENG8, LENG9, LETM1, LETM2, LETMD1, LFNG, LGALS1, LGALS12, LGALS3, LGALS4, LGALS7, LGR4, LGR5, LGR6, LIAS, LIG4, LIMA1, LIMD2, LIMK1, LIMK2, LIMS1, LIMS2, LIN28A, LIN37, LIN52,
LIN7A, LIN9, LINS1, LIPT2, LITAF, LIX1L, LLPH, LMAN2, LMBR1L, LMBRD1, LMBRD2, LMCD1, LMF1, LMF2, LMLN, LMNA, LMNB1, LMNB2, LMNTD2, LMO4, LMOD1, LMOD2, LMOD3, LMTK2, LNPEP,
LNX2, LOC100505767, LOC100505841, LOC100652824, LONP1, LONP2, LONRF1, LORICRIN, LOXL3, LOXL4, LPAR1, LPCAT3, LPCAT4, LPGAT1, LPIN1, LPIN2, LPIN3, LPP, LRATD1, LRBA, LRCH1, LRCH4, LRFN4, LRG1, LRIG1,
LRIG2, LRIG3, LRP10, LRP11, LRP12, LRP5, LRP6, LRP8, LRPPRC, LRRC1, LRRC10B, LRRC14, LRRC17, LRRC20, LRRC24, LRRC25, LRRC26, LRRC30, LRRC40, LRRC47, LRRC4C, LRRC57, LRRC58, LRRC59, LRRC73,
LRRC75A, LRRC75B, LRRC8A, LRRC8B, LRRC8D, LRRFIP1, LRRFIP2, LRRIQ3, LRRK2, LRRN1, LRRN2, LRRN4, LRTM2, LRWD1, LSM1, LSM11, LSM12, LSM14A, LSM14B, LSM2, LSM3, LSM4, LSM6, LSMEM1, LSP1,
LSS, LTA4H, LTB, LTB4R2, LTBP1, LTBP2, LTBP3, LTBR, LTO1, LUC7L2, LURAP1L, LUZP1, LYAR, LYN, LYNX1, LYPD6, LYPLA1, LYPLAL1, LYRM2, LYRM4, LYRM7, LYRM9, LYSMD3, LYSMD4, LYST,
LZIC, LZTR1, LZTS2, LZTS3, M6PR, MAB21L4, MACF1, MACIR, MACO1, MACROD1, MACROH2A1, MAD2L2, MADD, MAEA, MAF, MAF1, MAFA, MAFF, MAFG, MAFK, MAGEB3, MAGED1, MAGI1, MAGI3, MAIP1,
MALAT1, MALSU1, MALT1, MAMDC2, MAML1, MAML3, MAMSTR, MAN1B1, MAN1C1, MAN2A1, MAN2A2, MAN2B2, MAN2C1, MANBA, MANEAL, MANF, MAP1B, MAP1LC3B, MAP1S, MAP2, MAP2K1, MAP2K2, MAP2K3, MAP2K4, MAP2K5,
MAP2K7, MAP3K1, MAP3K10, MAP3K11, MAP3K12, MAP3K14, MAP3K2, MAP3K3, MAP3K4, MAP3K5, MAP3K6, MAP3K7, MAP3K8, MAP3K9, MAP4, MAP4K1, MAP4K4, MAP4K5, MAP6, MAP7D1, MAPK1, MAPK12, MAPK14, MAPK4, MAPK6,
MAPK7, MAPK8, MAPK8IP3, MAPK9, MAPKAPK2, MAPKAPK5, MAPKBP1, MAPRE1, MAPRE2, MAPRE3, MAPT, MARCHF11, MARCHF2, MARCHF3, MARCHF4, MARCHF6, MARCHF7, MARCHF8, MARCHF9, MARCKS, MARCKSL1, MARK2, MARK3, MARS1, MARS2,
MARVELD1, MAST2, MAST4, MASTL, MAT2A, MATCAP1, MATCAP2, MATK, MATN2, MATN4, MAU2, MAVS, MAZ, MBD1, MBD2, MBD3, MBD5, MBD6, MBLAC1, MBLAC2, MBOAT2, MBTD1, MC4R, MCAM, MCAT,
MCCC2, MCEE, MCFD2, MCM2, MCM3AP, MCM4, MCM7, MCOLN1, MCPH1, MCRIP2, MCRS1, MCTP1, MCUB, MCUR1, MDC1, MDFIC, MDH1, MDM2, MDP1, ME2, ME3, MEAF6, MEAK7, MECP2, MECR,
MED13, MED13L, MED17, MED18, MED21, MED23, MED26, MED27, MED30, MED31, MED7, MED9, MEF2A, MEF2B, MEF2C, MEF2D, MEGF10, MEGF8, MEGF9, MEIG1, MEIS1, MEMO1, MEN1, MEOX1, MERTK,
MET, METAP1, METAP2, METRNL, METTL1, METTL18, METTL21A, METTL22, METTL23, METTL25, METTL25B, METTL26, METTL5, METTL6, METTL9, MEX3B, MEX3C, MEX3D, MFAP1, MFAP2, MFAP3L, MFF, MFHAS1, MFNG, MFSD1,
MFSD11, MFSD12, MFSD2A, MFSD8, MGA, MGAT1, MGAT2, MGAT3, MGAT4B, MGLL, MGME1, MIA2, MIB1, MIB2, MICAL1, MICAL2, MICALL1, MICOS10, MICOS13, MICU1, MICU2, MICU3, MID1IP1, MIDEAS, MIDN,
MIEF1, MIEF2, MIEN1, MIF, MIF4GD, MIGA2, MIMS1, MINDY1, MINDY2, MINDY3, MINDY4, MINK1, MINPP1, MIR1199, MIR1224, MIR132, MIR148A, MIR148B, MIR17, MIR183, MIR18A, MIR190A, MIR190B, MIR191, MIR192,
MIR194-2, MIR19A, MIR206, MIR20A, MIR210, MIR212, MIR219A1, MIR22, MIR22HG, MIR23A, MIR24-2, MIR26B, MIR27A, MIR2861, MIR3065, MIR338, MIR339, MIR345, MIR34A, MIR3960, MIR425, MIR486-1, MIR491, MIR5100, MIR671,
MIR675, MIR718, MIR760, MIR761, MIR762, MIR96, MIRLET7I, MISO1, MITD1, MITF, MIX23, MKKS, MKLN1, MKNK2, MKS1, MLEC, MLF2, MLH1, MLLT11, MLX, MLYCD, MMAA, MMADHC, MMD, MMP11,
MMP14, MMP15, MMP23B, MMP28, MMRN2, MMS19, MMS22L, MNAT1, MND1, MNT, MOB1A, MOB1B, MOB2, MOB3C, MOB4, MOCOS, MOCS3, MON1B, MON2, MORC3, MORC4, MORF4L1, MORF4L2, MORN1, MORN5,
MOSPD1, MPC1, MPC2, MPDU1, MPHOSPH10, MPHOSPH8, MPHOSPH9, MPND, MPP4, MPRIP, MPV17L2, MPZL1, MRC2, MRE11, MREG, MRFAP1, MRGPRE, MRGPRF, MRI1, MRM1, MRM3, MRNIP, MRO, MROH1, MROH8,
MRPL1, MRPL12, MRPL13, MRPL14, MRPL15, MRPL17, MRPL18, MRPL20, MRPL21, MRPL23, MRPL30, MRPL33, MRPL34, MRPL38, MRPL39, MRPL4, MRPL40, MRPL41, MRPL42, MRPL43, MRPL44, MRPL45, MRPL48, MRPL49, MRPL52,
MRPL53, MRPL55, MRPL58, MRPL9, MRPS10, MRPS12, MRPS14, MRPS15, MRPS16, MRPS17, MRPS18A, MRPS18C, MRPS2, MRPS23, MRPS27, MRPS28, MRPS31, MRPS33, MRPS34, MRPS35, MRPS5, MRPS6, MRPS7, MRPS9, MRRF,
MRS2, MRTFA, MRTO4, MS4A10, MSANTD2, MSC, MSH6, MSI2, MSL1, MSL2, MSLN, MSMO1, MSRB3, MST1, MTA2, MTA3, MTARC2, MTBP, MTCH1, MTCH2, MTCL1, MTCL2, MTDH, MTERF3, MTERF4,
MTF1, MTF2, MTFR1, MTFR1L, MTG1, MTG2, MTHFD1L, MTHFD2, MTHFD2L, MTHFSD, MTIF2, MTIF3, MTMR1, MTMR10, MTMR12, MTMR2, MTMR4, MTMR6, MTMR9, MTNAP1, MTNR1A, MTO1, MTPAP, MTRES1, MTRFR,
MTSS1, MTSS2, MTTP, MTUS1, MTX2, MTX3, MUL1, MUM1, MUS81, MUSK, MUSTN1, MVB12B, MXD1, MXD4, MXI1, MXRA7, MXRA8, MYADM, MYADML2, MYB, MYBPC1, MYBPC2, MYBPH, MYC, MYCBP,
MYCBP2, MYCL, MYDGF, MYEF2, MYF5, MYG1, MYH10, MYH3, MYH7, MYH9, MYL11, MYL12A, MYL12B, MYL6B, MYL9, MYLIP, MYLK2, MYMK, MYNN, MYO10, MYO19, MYO1A, MYO1B, MYO1D, MYO1E,
MYO5A, MYO6, MYO9B, MYOD1, MYOF, MYOG, MYOM2, MYOM3, MYORG, MYOZ2, MYPN, MYRF, MYSM1, N4BP1, N4BP2, N4BP3, NAA15, NAA16, NAA20, NAA25, NAA30, NAA38, NAA40, NAA50, NAA60,
NAAA, NAB1, NAB2, NABP1, NABP2, NACA, NACC1, NACC2, NADK, NADK2, NAE1, NAGK, NAGLU, NAMPT, NANOS1, NANS, NAP1L3, NAP1L4, NAPA, NAPB, NAPEPLD, NARF, NARS2, NAT10, NAT9,
NATD1, NAXE, NBAS, NBEA, NBEAL1, NBEAL2, NBL1, NBN, NCALD, NCAM1, NCAPG2, NCAPH2, NCBP1, NCBP2, NCBP3, NCDN, NCEH1, NCK2, NCKAP1, NCKAP5L, NCKIPSD, NCLN, NCOA1, NCOA3, NCOA5,
NCOA7, NCS1, NDE1, NDEL1, NDFIP1, NDOR1, NDRG1, NDRG3, NDST1, NDST2, NDUFA10, NDUFA11, NDUFA13, NDUFA5, NDUFA6, NDUFA8, NDUFAB1, NDUFAF3, NDUFAF4, NDUFAF5, NDUFAF7, NDUFAF8, NDUFB10, NDUFB2, NDUFB3,
NDUFB6, NDUFB7, NDUFB9, NDUFC1, NDUFC2, NDUFS2, NDUFS3, NDUFS5, NDUFS6, NDUFS7, NDUFS8, NDUFV1, NDUFV2, NEAT1, NEB, NECTIN1, NECTIN2, NEDD1, NEDD4, NEDD4L, NEFM, NEIL1, NEK1, NEK4, NEK6,
NEK8, NEK9, NELFA, NELFB, NEMP1, NENF, NEO1, NES, NEU1, NEURL1, NEURL4, NEXN, NF1, NFAT5, NFE2, NFE2L1, NFE2L2, NFIB, NFIC, NFIL3, NFIX, NFKB1, NFKB2, NFKBIA, NFKBIE,
NFKBIL1, NFS1, NFX1, NFYB, NFYC, NGFR, NGLY1, NHEJ1, NHERF1, NHLRC1, NHLRC2, NHLRC3, NHLRC4, NHS, NIBAN2, NIBAN3, NID2, NINJ1, NIPA2, NIPSNAP2, NISCH, NIT1, NKAIN1, NKAIN2, NKAIN3,
NKAPD1, NKIRAS1, NKIRAS2, NKTR, NLE1, NLK, NLN, NLRC3, NME1, NME2, NME3, NME6, NMNAT1, NMRK1, NMRK2, NMT2, NNT, NOA1, NOB1, NOC4L, NOCT, NOD1, NOD2, NOG, NOL11,
NOL12, NOL3, NOL4, NOL6, NOL7, NOL9, NOLC1, NOMO1, NOP14, NOP2, NOP56, NOP9, NOS2, NOTCH1, NOTCH2, NOTUM, NOXO1, NPAS4, NPAT, NPC1, NPEPL1, NPEPPS, NPLOC4, NPM3, NPNT,
NPPC, NPR3, NPTN, NPTX1, NPTXR, NR1D1, NR1D2, NR2C1, NR2C2, NR2F6, NR4A1, NR4A2, NR6A1, NRARP, NRBF2, NRBP1, NRBP2, NRCAM, NREP, NRF1, NRIP1, NRM, NRON, NRP1, NRP2,
NRTN, NRXN1, NRXN2, NSF, NSFL1C, NSG2, NSL1, NSMAF, NSMCE1, NSMCE2, NSMCE3, NSMCE4A, NSUN2, NSUN3, NSUN4, NSUN6, NT5C, NT5C3B, NT5DC1, NT5DC3, NT5E, NT5M, NTAN1, NTAQ1, NTHL1,
NTN1, NTN4, NUAK1, NUB1, NUBPL, NUDCD1, NUDCD2, NUDCD3, NUDT16, NUDT16L1, NUDT17, NUDT18, NUDT19, NUDT22, NUDT3, NUDT4, NUDT5, NUDT6, NUDT8, NUDT9, NUF2, NUFIP2, NUMA1, NUMBL, NUP107,
NUP133, NUP153, NUP155, NUP188, NUP205, NUP210, NUP35, NUP42, NUP50, NUP54, NUP58, NUP62, NUP85, NUP93, NUP98, NUPR1, NUPR2, NUS1, NUTF2, NVL, NWD1, NXN, NXPE3, OBI1, OBSCN,
OBSL1, OCEL1, ODAD4, ODC1, ODF2, ODR4, OGA, OGDH, OGDHL, OGFOD2, OGFOD3, OGFR, OLA1, OLFML2B, OPA1, OPA3, OPLAH, OPN4, OPTN, ORAI1, ORC4, ORC5, ORC6, ORMDL1, ORMDL2,
OSBP2, OSBPL11, OSBPL1A, OSBPL2, OSBPL3, OSBPL5, OSBPL7, OSBPL8, OSBPL9, OSGEP, OSGIN2, OSMR, OST4, OSTF1, OSTM1, OTOA, OTOS, OTUB1, OTUD1, OTUD4, OTUD6B, OTUD7B, OTULIN, OTULINL, OXA1L,
OXLD1, OXR1, OXSM, OXSR1, P2RX1, P2RX3, P2RX4, P2RX5, P2RX6, P2RY2, P3H2, P3H4, P4HA1, P4HB, PA2G4, PABIR1, PABPC1, PABPC4, PABPN1, PABPN1L, PACC1, PACRG, PACS2, PACSIN1, PACSIN2,
PACSIN3, PADI3, PADI4, PADI6, PAFAH1B2, PAFAH2, PAG1, PAGR1, PAICS, PAIP1, PAIP2, PAIP2B, PAK2, PAK6, PALD1, PALLD, PALM, PALM2AKAP2, PALM3, PALMD, PALS1, PALS2, PAN3, PANK1, PANK2,
PANK4, PAPLN, PAQR4, PAQR7, PARD3, PARD3B, PARD6A, PARD6B, PARK7, PARM1, PARP1, PARP10, PARP11, PARP12, PARP16, PARP3, PARP4, PARP8, PARVA, PARVB, PASK, PATJ, PATL1, PATZ1, PAWR,
PAXBP1, PAXIP1, PAXX, PBRM1, PBX2, PBX3, PBX4, PBXIP1, PC, PCBD2, PCBP1, PCBP2, PCBP4, PCCA, PCDH1, PCDH19, PCDH7, PCDHGC3, PCED1A, PCF11, PCGF3, PCID2, PCIF1, PCLO, PCM1,
PCMT1, PCMTD1, PCNP, PCNT, PCNX1, PCNX3, PCNX4, PCOLCE, PCSK7, PCYOX1, PCYOX1L, PCYT1A, PCYT2, PDCD2L, PDCD4, PDCD5, PDCD6IP, PDCD7, PDCL3, PDE12, PDE1A, PDE1B, PDE1C, PDE3B, PDE4A,
PDE5A, PDE7A, PDE8A, PDF, PDGFA, PDGFB, PDGFC, PDIA3, PDIA4, PDIA5, PDIA6, PDIK1L, PDK1, PDK2, PDK3, PDK4, PDLIM1, PDLIM2, PDLIM3, PDLIM4, PDLIM5, PDLIM7, PDP1, PDPK1, PDPN,
PDS5A, PDS5B, PDSS1, PDSS2, PDXDC1, PDXK, PDXP, PDZD7, PDZD8, PDZRN3, PEA15, PEAK1, PEDS1, PEG3, PELI1, PELI2, PELO, PELP1, PENK, PEPD, PER1, PER2, PES1, PET117, PEX1,
PEX10, PEX11B, PEX12, PEX13, PEX14, PEX2, PEX3, PEX7, PFDN2, PFDN5, PFKL, PFKM, PFKP, PFN1, PGAM2, PGAM5, PGAP1, PGAP4, PGBD5, PGF, PGGHG, PGK1, PGLS, PGM1, PGM2,
PGM2L1, PGM5, PGP, PGPEP1, PGPEP1L, PGRMC2, PGS1, PHACTR4, PHAF1, PHC2, PHC3, PHF1, PHF10, PHF12, PHF13, PHF19, PHF20, PHF20L1, PHF21A, PHF21B, PHF23, PHF5A, PHF7, PHGDH, PHIP,
PHKA1, PHKB, PHLDA1, PHLDA3, PHLDB1, PHLDB2, PHLDB3, PHLPP1, PHOSPHO1, PHOSPHO2, PHTF1, PHTF2, PHYHD1, PHYKPL, PI16, PI4KA, PI4KB, PIAS1, PIAS2, PIAS3, PIAS4, PICALM, PICK1, PIERCE1, PIERCE2,
PIEZO1, PIGC, PIGG, PIGL, PIGM, PIGN, PIGO, PIGQ, PIGT, PIGW, PIGZ, PIH1D2, PIK3C2A, PIK3C2B, PIK3CB, PIK3IP1, PIK3R1, PIK3R2, PIK3R3, PIM1, PIM3, PIMREG, PINK1, PINLYP, PINX1,
PIP4K2A, PIP4K2B, PIP4K2C, PIP4P1, PIP4P2, PISD, PITHD1, PITPNA, PITPNB, PITPNM1, PITRM1, PITX2, PITX3, PKD1, PKD2, PKD2L2, PKDCC, PKHD1, PKIA, PKIG, PKM, PKN1, PKN2, PKN3, PKNOX2,
PKP1, PKP2, PKP4, PLA2G12A, PLA2G15, PLA2G2E, PLA2G6, PLA2R1, PLAA, PLAAT3, PLAG1, PLAGL2, PLBD2, PLCB1, PLCD1, PLCD3, PLCG1, PLCL1, PLCL2, PLCXD1, PLCXD2, PLD1, PLD2, PLD3, PLD4,
PLD6, PLEC, PLEKHA1, PLEKHA2, PLEKHA4, PLEKHA7, PLEKHA8, PLEKHB1, PLEKHB2, PLEKHF1, PLEKHF2, PLEKHG5, PLEKHH1, PLEKHH2, PLEKHH3, PLEKHJ1, PLEKHM1, PLEKHM2, PLEKHM3, PLEKHN1, PLEKHO1, PLGRKT, PLIN2, PLIN3, PLIN4,
PLIN5, PLK2, PLK3, PLOD2, PLPBP, PLPP1, PLPP2, PLPP3, PLPP5, PLPP6, PLPP7, PLS3, PLSCR4, PLTP, PLXNA1, PLXNA2, PLXNA3, PLXNB1, PLXNB2, PLXNB3, PLXNC1, PMEL, PMEPA1, PMF1, PMM1,
PMP22, PMPCA, PMS1, PMS2, PNMA8B, PNMT, PNN, PNPLA2, PNPLA7, PNPLA8, PNPO, PNPT1, PNRC1, PNRC2, POC1A, POC1B, PODXL, PODXL2, POFUT1, POFUT2, POGK, POGZ, POLA2, POLD1, POLD2,
POLD3, POLD4, POLDIP3, POLE3, POLE4, POLG, POLG2, POLI, POLK, POLL, POLM, POLR1B, POLR1D, POLR1F, POLR1G, POLR1H, POLR1HASP, POLR2A, POLR2B, POLR2E, POLR2F, POLR2H, POLR2I, POLR2J, POLR2L,
POLR3B, POLR3C, POLR3E, POLR3G, POLR3GL, POLR3H, POLR3K, POLRMT, POMGNT2, POMT1, POMT2, PON2, POP4, POP7, POPDC1, POPDC2, POPDC3, POU2AF3, POU3F1, POU4F1, POU6F1, PPA1, PPA2, PPAN, PPARA,
PPARD, PPARGC1B, PPAT, PPFIA3, PPFIA4, PPFIBP1, PPHLN1, PPIA, PPIB, PPIF, PPIL3, PPIL4, PPIP5K2, PPM1A, PPM1E, PPM1F, PPM1K, PPM1L, PPME1, PPOX, PPP1CA, PPP1R10, PPP1R12A, PPP1R12B, PPP1R12C,
PPP1R13B, PPP1R13L, PPP1R14B, PPP1R14C, PPP1R14D, PPP1R15A, PPP1R15B, PPP1R18, PPP1R3C, PPP1R3F, PPP1R7, PPP1R9B, PPP2CA, PPP2CB, PPP2R1A, PPP2R3C, PPP2R5A, PPP2R5B, PPP2R5D, PPP3CA, PPP3CB, PPP3CC, PPP3R1, PPP4C, PPP4R1,
PPP4R2, PPP4R3A, PPP4R3B, PPP5C, PPP6R1, PPP6R2, PPRC1, PRADC1, PRAG1, PRC1, PRCP, PRDM1, PRDM15, PRDM4, PRDM5, PRDM9, PRDX3, PRDX5, PRELID3A, PRELID3B, PREP, PREPL, PREX1, PRICKLE1, PRIM2,
PRIMPOL, PRKAA1, PRKAA2, PRKAB1, PRKAB2, PRKACA, PRKACB, PRKAG1, PRKAG3, PRKAR1A, PRKAR2B, PRKCA, PRKCD, PRKCE, PRKCI, PRKDC, PRKN, PRKRA, PRLR, PRMT1, PRMT2, PRMT2IP, PRMT3, PRMT5, PRMT6,
PRMT7, PRMT9, PRNP, PROB1, PRODH, PRORP, PROSER1, PROSER2, PRP4K, PRPF18, PRPF19, PRPF3, PRPF38B, PRPF39, PRPF40B, PRPF6, PRPF8, PRPSAP1, PRR14, PRR22, PRR29, PRR3, PRR5, PRR7, PRRC1,
PRRC2B, PRRC2C, PRRG1, PRRG4, PRRT4, PRRX1, PRSS12, PRSS22, PRSS23, PRSS33, PRSS36, PRSS56, PRSS8, PRTG, PRUNE1, PRUNE2, PRXL2C, PSAP, PSAT1, PSD, PSEN1, PSEN2, PSIP1, PSKH1, PSMA1,
PSMA3, PSMA7, PSMB1, PSMB11, PSMB2, PSMC1, PSMC2, PSMC3, PSMD11, PSMD12, PSMD2, PSMD3, PSMD4, PSMD5, PSMD6, PSMD7, PSME2, PSME3, PSME4, PSMF1, PSMG3, PSMG4, PSPH, PSPN, PSTK,
PSTPIP1, PSTPIP2, PTBP1, PTCD2, PTCH1, PTDSS1, PTDSS2, PTEN, PTGDS, PTGER4, PTGES2, PTGES3, PTGES3L, PTGFRN, PTGIR, PTGIS, PTGR2, PTGR3, PTGS1, PTHLH, PTK2, PTK7, PTMA, PTMS, PTN,
PTOV1, PTP4A1, PTP4A2, PTP4A3, PTPA, PTPMT1, PTPN1, PTPN12, PTPN18, PTPN21, PTPN23, PTPN3, PTPN4, PTPN6, PTPRCAP, PTPRJ, PTPRK, PTPRM, PTPRS, PTRH1, PTRH2, PTRHD1, PTS, PTTG1IP, PTX3,
PUF60, PUM2, PUM3, PURA, PURB, PURG, PUS10, PUS7, PUSL1, PVALB, PVR, PVT1, PWP1, PWWP2B, PXDC1, PXDN, PXK, PXMP4, PXN, PXYLP1, PYCARD, PYCR1, PYCR2, PYCR3, PYGB
